Organism: Candidozyma auris
Source: Gene Ontology annotations
Aspect: biological process
Evidence codes: IEA electronic annotation

Genes annotated directly: acts upstream of or within, IEA (9):
B9J08_001209, CJI97_004488, CJI97_005440, B9J08_002647, CJI97_000099, CJI97_004661, CJI97_003260, CJI97_005394, CJI97_002221

Further genes annotated to more specific terms (2):
B9J08_002051 B9J08_004736

GO term: mismatch repair
A system for the correction of errors in which an incorrect base, which cannot form hydrogen bonds with the corresponding base in the parent strand, is incorporated into the daughter strand. The mismatch repair system promotes genomic fidelity by repairing base-base mismatches, insertion-deletion loops and heterologies generated during DNA replication and recombination.
Identifier: GO:0006298
Synonyms: MMR
Parent terms: is a DNA repair
Child terms with annotated genes: meiotic mismatch repair (1); mismatch repair involved in maintenance of fidelity involved in DNA-dependent DNA replication (1)
